Gene list: HP_THYROIDITIS
Species: Homo sapiens
Database: MSigDB 2026.2.Hs, Human Phenotype Ontology
Description: Thyroiditis. Inflammation of the thyroid gland. [https://orcid.org/0000-0002-0736-9199]
Exact source: HP:0100646

Members (54):
- ADA (adenosine deaminase)
- ADA2 (adenosine deaminase 2)
- AIRE (autoimmune regulator)
- APC (APC regulator of Wnt signaling pathway)
- C1S (complement C1s)
- CASP10 (caspase 10)
- CDKN1B (cyclin dependent kinase inhibitor 1B)
- CHD7 (chromodomain helicase DNA binding protein 7)
- CLCNKB (chloride voltage-gated channel Kb)
- CTLA4 (cytotoxic T-lymphocyte associated protein 4)
- DCLRE1C (DNA cross-link repair 1C)
- FAS (Fas cell surface death receptor)
- FASLG (Fas ligand)
- FEM1B (fem-1 homolog B)
- FOXD3 (forkhead box D3)
- FOXN1 (forkhead box N1)
- FOXP3 (forkhead box P3)
- GPR35 (G protein-coupled receptor 35)
- HLA-DQA1 (major histocompatibility complex, class II, DQ alpha 1)
- HLA-DQB1 (major histocompatibility complex, class II, DQ beta 1)
- IL18BP (interleukin 18 binding protein)
- IL2RA (interleukin 2 receptor subunit alpha)
- IL2RG (interleukin 2 receptor subunit gamma)
- IL7R (interleukin 7 receptor)
- ITCH (itchy E3 ubiquitin protein ligase)
- LRBA (LPS responsive beige-like anchor protein)
- MST1 (macrophage stimulating 1)
- MYT1L (myelin transcription factor 1 like)
- NFKB2 (nuclear factor kappa B subunit 2)
- NLRP1 (NLR family pyrin domain containing 1)
- NUDCD3 (NudC domain containing 3)
- PI4KA (phosphatidylinositol 4-kinase alpha)
- PIK3CA (phosphatidylinositol-4,5-bisphosphate 3-kinase catalytic subunit alpha)
- PLCG2 (phospholipase C gamma 2)
- POLG (DNA polymerase gamma, catalytic subunit)
- PSMB10 (proteasome 20S subunit beta 10)
- PTEN (phosphatase and tensin homolog)
- RAG1 (recombination activating 1)
- RAG2 (recombination activating 2)
- RMRP (RNA component of mitochondrial RNA processing endoribonuclease)
- RNU6ATAC (RNA, U6atac small nuclear)
- SEC23B (SEC23 homolog B, COPII component)
- SEMA4D (semaphorin 4D)
- SLC12A3 (solute carrier family 12 member 3)
- SLC37A4 (solute carrier family 37 member 4)
- SOCS1 (suppressor of cytokine signaling 1)
- STAT1 (signal transducer and activator of transcription 1)
- STAT5B (signal transducer and activator of transcription 5B)
- TBX2 (T-box transcription factor 2)
- TCF4 (transcription factor 4)
- TG (thyroglobulin)
- TRAF3 (TNF receptor associated factor 3)
- TTC7A (tetratricopeptide repeat domain 7A)
- ZFAT (zinc finger and AT-hook domain containing)
